# TG(22:1(13Z)/15:0/22:1(13Z))

Organism: Homo sapiens
Source: Harmonizome dataset HMDB Metabolites of Enzymes
Set type: metabolite
Association: protein-metabolite associations by manual literature curation
Measurement: association by literature curation

Genes (34):
- PNLIP (pancreatic lipase)
- MGLL (monoglyceride lipase)
- MOGAT2 (monoacylglycerol O-acyltransferase 2)
- LIPE (lipase E, hormone sensitive type)
- PNLIPRP1 (pancreatic lipase related protein 1)
- LIPC (lipase C, hepatic type)
- MTTP (microsomal triglyceride transfer protein)
- PNPLA4 (patatin like domain 4, phospholipase and triacylglycerol lipase)
- APOA4 (apolipoprotein A4)
- MOGAT3 (monoacylglycerol O-acyltransferase 3)
- CEL (carboxyl ester lipase)
- CETP (cholesteryl ester transfer protein)
- APOE (apolipoprotein E)
- APOC3 (apolipoprotein C3)
- LPL (lipoprotein lipase)
- APOB (apolipoprotein B)
- LIPG (lipase G, endothelial type)
- PLB1 (phospholipase B1)
- CES1 (carboxylesterase 1)
- CD36 (CD36 molecule (CD36 blood group))
- P4HB (prolyl 4-hydroxylase subunit beta)
- SLC27A1 (solute carrier family 27 member 1)
- CPT1B (carnitine palmitoyltransferase 1B)
- CPT1A (carnitine palmitoyltransferase 1A)
- APOA5 (apolipoprotein A5)
- MOGAT1 (monoacylglycerol O-acyltransferase 1)
- CPT2 (carnitine palmitoyltransferase 2)
- LIPA (lipase A, lysosomal acid type)
- LIPF (lipase F, gastric type)
- PNLIPRP2 (pancreatic lipase related protein 2 (gene/pseudogene))
- APOA1 (apolipoprotein A1)
- DGAT1 (diacylglycerol O-acyltransferase 1)
- PNPLA3 (patatin like domain 3, 1-acylglycerol-3-phosphate O-acyltransferase)
- DGAT2 (diacylglycerol O-acyltransferase 2)

Link: http://www.hmdb.ca/metabolites/HMDB51425
